PMC7937332-13058 2021 1411 MOESM1 ESM.docx-0-AKT1 AKT1
Homo sapiens, Enrichr library Rummagene kinases

Study: PMC7937332
Set type: gene sets mined from supplementary tables of open-access papers
Resource: https://rummagene.com/

Genes (12):
ALK, BRAF, BRCA1, BRCA2, HRAS, KDR, KEAP1, KIT, NOTCH2, NOTCH4, NRAS, PDGFRA
